# developmental delay, impaired speech, and behavioral abnormalities

Organism: Homo sapiens
Source: GenCC gene-disease validity submissions

Genes (1):
- SPTBN1 (spectrin beta, non-erythrocytic 1): definitive (autosomal dominant, ClinGen) PMID:12543979 PMID:31209033; strong (autosomal dominant, Labcorp Genetics (formerly Invitae)) PMID:25363768 PMID:28191890; strong (autosomal dominant, PanelApp Australia) PMID:33847457 PMID:34211179; definitive (autosomal dominant, G2P) PMID:33847457 PMID:34211179

Identifier: MONDO:0859178
